Organism: Schizosaccharomyces pombe
Source: Gene Ontology annotations
Aspect: cellular component
Evidence codes: EXP inferred from experiment; HDA high-throughput direct assay; IBA biological aspect of ancestor; IC inferred by curator; IDA direct assay; IEA electronic annotation; ISO sequence orthology; ISS sequence or structural similarity

Genes annotated directly (29):
- ftm3 (transmembrane helix domain-containing protein): located in, ISS; IEA
- nvj2 (uncharacterized protein): located in, ISS; IEA
- bag102 (BAG family molecular chaperone regulator Bag102): is active in, IDA PMID:24497846
- ima1: is active in, IDA PMID:22156748
- ftm2 (transmembrane helix domain-containing protein): located in, EXP PMID:16823372; IEA
- ptp4 (phosphatidate cytidylyltransferase Ptp4): located in, EXP PMID:26990381; IEA
- nxt2: is active in, ISO
- hmg1 (3-hydroxy-3-methylglutaryl-CoA reductase Hmg1): is active in, ISS
- tts1 (tetra-spanning protein 1): is active in, IDA PMID:24637836 | located in, IEA
- kms1 (protein Kms1): is active in, IC PMID:14655046
- pbr1 (putative dehydrogenase): is active in, ISO
- bqt4: is active in, EXP PMID:37939137
- nup189 (nucleoporin Nup98 and Nup96): is active in, IDA PMID:12376568
- yop1: located in, EXP PMID:20434336; IEA
- brr6: is active in, ISO PMID:15882446 | located in, IEA
- elo2 (fatty acid elongase Elo2): is active in, EXP PMID:30975915 | located in, IEA
- lem2: is active in, EXP PMID:31015410
- nup132 (nucleoporin, WD repeat Nup132): is active in, HDA PMID:10759889
- elo1 (fatty acid elongase Elo1): is active in, EXP PMID:30975915 | located in, IEA
- tht1: is active in, IDA PMID:36650056 | located in, IEA
- alg14 (UDP-GlcNAc transferase associated protein Alg14): located in, ISS; IEA
- ned1 (lipin, phosphatidate phosphatase Ned1): is active in, ISO
- cut8: colocalizes with, IBA
- pom152 (nucleoporin, transmembrane ring glycoprotein subunit Pom152): located in, EXP PMID:10759889; EXP PMID:16823372; IEA
- nsp1 (nucleoporin Nsp1): located in, EXP PMID:16823372; IEA
- ish1: is active in, EXP PMID:37939137 | located in, IEA
- nup107 (nucleoporin Nup107): located in, EXP PMID:15226438; EXP PMID:24637836; IEA
- man1 (LEM domain-containing protein Man1): is active in, IDA PMID:22156748 | located in, IEA
- bip1 (ER heat shock protein BiP): is active in, IDA PMID:1373379

Genes annotated directly: located in, IEA (33):
sec63, cut11, SPOM_SPCC417.09C, nem1, SPOM_SPAC27F1.10, ltc2, tcb2, mug70, nup40, nup82, ftm6, rtn1, SPOM_SPBC1773.12, apq12, sif2, SPOM_SPCC1919.04, ftm7, nem2, SPOM_SPBC1773.16C, dbp5, gle1, mil1, SPOM_SPBC16G5.17, SPOM_SPCC70.04C, SPOM_SPAC16E8.18,
nup60, sif3, mca1, zrg17, npl4, meu14, sad1, pga2

Further genes annotated to more specific terms (4):
les1, doa10, ntu2, bqt3

GO term: nuclear membrane
Either of the lipid bilayers that surround the nucleus and form the nuclear envelope; excludes the intermembrane space.
Identifier: GO:0031965
Parent terms: is a organelle membrane; part of nuclear envelope
Child terms with annotated genes: nuclear inner membrane (10); nuclear outer membrane (1)
